Organism: Homo sapiens
Source: Enrichr library Rummagene transcription factors
Set type: gene sets mined from supplementary tables of open-access papers
Resource: https://rummagene.com/

Genes (24):
PYGL AMFR ISOC1 TPST2 PNMT EPB41L3 SNRPB SMC4 HMGCS2 CFD PDLIM4 TPD52 CA2 MYLK GTF2H1 LDHB E2F2 MRPS15 HSP90AB1 HSP90AB3P ACTB USP16 ATP2C1 ARPP19

Set: PMC8724844-bt-30-1-98-supple2.xlsx-Hallmark pathways-NFAT5 NFAT5
Study: PMC8724844
